Organism: Homo sapiens
Source: Enrichr library GTEx Aging Signatures 2021
Set type: genes differentially expressed between older and younger samples
Resource: https://gtexportal.org/

Up-regulated or higher (250):
ADCYAP1, ADGRG4, ADRB3, AIM2, ALKAL1, AMPD1, ANKRD36BP2, ARGLU1-DT, ATF3, BBOX1, BIRC7, BLK, BMP5, BPIFB1, C12orf42, C3, C5orf46, CALB2, CCL11, CCL18, CCL20, CCL4, CCN1, CCNYL2, CCR4,
CD19, CD200R1, CD22, CD28, CD69, CD70, CD79A, CDK15, CDKN2A, CDKN2B-AS1, CEACAM3, CFHR1, CHI3L1, CHI3L2, CHIT1, CLECL1, CNR2, CNTN5, COL10A1, COMP, COX8C, CSF3, CST6, CT75, CTLA4,
CTSW, CXCL10, CXCL13, CXCL3, CXCL5, CXCL8, CXCR4, CYP21A1P, CYP24A1, DAPP1, DEFA3, DTHD1, DUSP5, EDIL3, EGFL6, EOMES, EREG, FAM133A, FAM30A, FCAR, FCER2, FCGR3B, FCN1, FCRL1, FCRL2,
FCRL3, FCRL5, FCRLA, FLJ16779, FOSB, FRMD6-AS2, GABRP, GALNT13, GAP43, GARIN5B, GEM, GNG8, GPR15, GPR174, GREM1, GRIK1, GSDMC, H2BC14, H2BC7, H4C5, HAPLN1, HBA1, HBA2, HBB, HBD,
HDC, HEMGN, HKDC1, HLA-DQB1-AS1, HSPA1B, HTR2A, IFNG, IFNG-AS1, IGF2-AS, IL11, IL23R, IL6-AS1, IRX1, ITGBL1, JCHAIN, KCNH5, KCNQ1-AS1, KLHDC7B, LAX1, LECT2, LIF, LIF-AS2, LINC00494, LINC00525, LINC00629,
LINC00632, LINC00877, LINC00922, LINC01215, LINC01276, LINC01426, LINC01781, LINC01915, LINC02009, LINC02188, LINC02408, LINC02422, LINC02783, LMO3, LOC100130331, LOC101927531, LOC105370401, LOC730338, LPAR4, LRRC2, LRRC3B, LTF, MARCO, MARCOL, MEIS1-AS2,
MGAM2, MGP, MIR3142HG, MMP12, MMP20, MMP7, MMP9, MS4A1, MS4A14, MS4A2, MTHFD2P1, MUC16, NDST4, NIBAN3, NME8, NOX4, NR4A2, NR4A3, NRK, OSM, PAGE4, PAX5, PCA3, PCDH10-DT, PCDHB9,
PDZK1IP1, PDZPH1P, PGLYRP4, PI3, PIGR, PLA2G2D, PPDPFL, PRAMENP, PROM1, PSG4, PTCHD4, PTGFR, PYHIN1, RARRES1, RBBP8P1, RGR, RGS13, RHOV, RN7SL494P, RPL10AP7, RPL32P32, RPS14P1, RTL3, SAA2, SAA4,
SACK1D, SAILR, SAMD3, SAMSN1, SERPINB4, SERPINE2, SH2D1A, SHISAL2B, SHOX2, SIGLEC17P, SLAMF1, SLAMF7, SLC12A5-AS1, SLC24A2, SLC2A3, SLC34A2, SLC66A1LP, SLC6A14, SMCO2, SNORD14E, SPIB, SPSB4, STAP1, SULT1E1, TAF5LP1,
TBC1D3B, TBC1D3L, TBX5, TBX5-AS1, TCL1A, TIGIT, TMEM130, TMEM196, TMEM215, TNFAIP6, TNFRSF13B, TNFRSF17, TNFSF14, TNIP3, TRAT1, TREM1, TUBAP13, UBD, VCAN, VGLL1, VNN1, VNN2, VSTM2A, WDR72, ZNF80

Down-regulated or lower (250):
SYNGR4, WASF5P, KLK15, SYT7, LINC01398, CLSTN2, ADM2, ANKRD66, GKN2, KCNH6, RN7SL192P, BHLHA15, CPB1, CYP4F8, LOC100130550, LINC00161, SNX22, SLC45A3, NEFH, LOC100128007, GAPLINC, CHRM1, CHRNA2, ANO7, TERB2,
UCP1, DUX4L27, AZGP1P1, FOLH1, RNU6-844P, LRRC31, OR14I1, USP17L7, ECEL1, LMAN1L, APOA4, KLHL1, KLK4, GSTT3P, LINC00939, PTCRA, MSMB, PGLYRP2, PEBP4, EEF1A2, RPE65, LOC101929718, MUC3A, LINC01668, TMEM121B,
SI, LOC105375431, CTAGE9, ANKRD20A8P, LOC105372143, LINC01671, IL31RA, FGL1, LOC440910, ITLN1, MUC17, LRRC26, SYT14, SLC27A2, OR4F2P, CA4, RLN3, CPSF1P1, GNMT, UBTFL9, MTAPP2, SMIM32, NLRP13, LINC01864, RN7SL823P,
CRYBA2, GHRHR, LOC442028, DEPDC1, F11-AS1, LOC100422263, DEPTOR-AS1, LINC00964, USP32P1, GCG, TMEM151A, LINC01095, PNLIP, CD177, RPL32P20, NKAIN1, LRRC9, CAMP, LOC340268, SYT13, SALL3, DDX18P3, REG3A, DEUP1, MTND4P15,
LOC158434, NEFHP1, SFTPA2, DEFB132, LINC02532, PAFAH1B2P2, DIPK1C, CBLN2, SCGB1D2, PCAT4, KIF1A, ZACN, P3H2-AS1, SLC39A2, KLK3, POTEG, RRS1-DT, PABPC1L2B, SSTR5-AS1, RFPL1, MEP1A, UNC5D, LOC102724560, ITLN2, LOC400174,
REG4, SLC5A4-AS1, OR5S1P, CST4, PLA2G2F, MUC12, LINC00543, SLC26A3, KRT20, LINC01114, GP2, SERPINA4, DPRXP3, PGC, RN7SKP127, GAL, PRRT1B, FCN2, ACP4, CYP4F2, CWH43, GMNC, IFITM5, LGI3, CEACAM20,
SFRP5, IHH, LOC440311, SEMG2, CLSTN2-AS1, C22orf42, DRAIC, LOC101929237, PIP, RNF225, LOC283299, KRT18P52, PDILT, APOF, ZAN, DNAJC5G, KRTAP13-2, NXPE1, NOC2LP1, SLC6A19, KCNC2, OPRK1, LOC105372441, LOC101929626, CARTPT,
PERCC1, LINC02297, CDX2, RFPL2, LOC646012, NXPE4, LINC-ROR, SULT1C3, SSTR5, ATP2C2-AS1, UPK3A, NPY, MAJIN, LOC100421620, SLC15A1, AOX2P, ATP2C2, OR2W5, LOC441179, GRK3-AS1, GJA3, CCNI2, TRIM54, ITPK1-AS1, HOXD1,
FEV, CPLX3, AOC1, CLGN, CYP3A43, RN7SL399P, SPAG6, HSFX3, SLC52A3, LINC00272, LOC100128334, OR2W3, ELAPOR1, AZGP1, LOC100421622, TENM1, CLDN34, GABRG3, NWD1, TGM4, ALOX15B, SOWAHA, NLRP5, CYP4F22, SCML2P1,
KRT16P3, WIF1, DSCAS, KLK9, ACP3, SEMG1, ADIPOQ, SLC9A2, SLC30A10, LOC105375341, REG1B, LINC02418, CBLN1, ARHGEF4-AS1, LINC01954, PABPC1L2A, OR2C3, TFF2, PLA2G4F, PPM1K-DT, KLK2, LINC02922, NPIPB15, CCDC144A, REEP6

Gene list: GTEx Prostate 20-29 vs 60-69
